# protein localization to kinetochore involved in kinetochore assembly

Organism: Danio rerio
Source: Gene Ontology annotations
Aspect: biological process
Evidence codes: IBA biological aspect of ancestor

Any protein localization to kinetochore that is involved in kinetochore assembly.

Genes annotated directly (1):
- kntc1 (kinetochore associated 1): involved in, IBA

Identifier: GO:1903394
Synonyms: protein localisation to kinetochore involved in kinetochore assembly
Parent terms: is a protein localization to kinetochore; part of kinetochore assembly
